Organism: Homo sapiens
Source: ChEA3 tissue library, prostate
Content: genes co-expressed with the factor in samples of this tissue

Co-expressed genes (300):
NOTO, LAX1, STMND1, RP11-346I3.2, CRPPA, LRRC2, RP11-597G23.1, GRM6, DUSP28, RP11-347C12.3, NANOG, RP4-701O16.5, RFTN2, C2orf81, C3orf62, RP11-382D8.5, LRRN4CL, ALDH8A1, CRX, NIM1K, ANKRD45, LGALS14, GUSBP5, CH17-270A2.2, RP11-362F19.2,
TMEM105, KCNT1, SAMD3, SLIRP-OT1, RP11-483G21.3, DUSP19, RAX2, AC012454.4, MEFV, SHE, HAPLN2, CA14, CTD-2369P2.10, ZNF843, RP11-99A14.1, PTGIR, ZNF619, CNR2, ABHD1, RP11-175B9.3, LILRA2, FCRL2, RP11-531F16.3, PDCD6IPP2, ATP1A4,
SCNM1, HVCN1, HSPD1P6, LINGO4, CCR4, FLG2, SLAMF6, PRAM1, ATP1B4, TLR10, RP11-15G8.1, FLACC1, ARHGAP42P5, CHRNB4, TLR7, EXD1, SCN3B, CIDECP1, CAMK2A, AL049794.1, SH2D1B, PCDHGB6, UBXN11, CDK15, CTD-2006C1.13,
ENPP6, SPMIP8, ACTG1P9, ZNF157, WNT9B, CDC20B, LINC00933, GVQW1, DNAAF1, CNDP1, C1orf56, RP11-177B4.1, SLC36A2, TMPRSS11BNL, RP5-994D16.11, SV2C, TMEM239, RP11-345J4.3, RP11-428G5.7, SLC5A5, MPP4, MORN3, AMD1P4, MRPS17P1, AC004953.1,
PTGES3L, TMEM17, CYP3A43, RP11-74M13.4, CCNB3P1, HMGB1P39, ZNF835, PDILT, PRR27, DNAH10OS, GBA1LP, RP11-34P1.1, CYP2B6, RND2, PINLYP, RP11-29H23.5, RP11-617J18.1, OPRM1, HAVCR2, PSPN, CHST6, MAEL, DLEC1, RP11-266I3.1, DDX25,
ZBTB8A, SLC28A2, RP11-484L7.1, MLIP, IDO2, GEMIN6, NUGGC, ARL5C, GRK4, CTD-2124B8.2, SPMIP5, RP11-820K3.3, HECW2, FLT3LG, PCDHB1, NMUR1, RGSL1, KBTBD12, SDHAF4, GRIA1, USHBP1, KCTD19, RTEL1P1, CXXC1P1, UBE2L5,
LENEP, TMPRSS12, BST1, ZC3H12D, DYNC2LI1, PTPN7, DRAXIN, P2RX7, PIGZ, AL365181.1, CCDC27, CCL22, SWSAP1, SYCP1, TBX19, AC136289.1, CFAP221, TMEM213, PPP1R42, GDF5-AS1, FFAR2, KLHL30, GSDMA, MSS51, SLC9B1,
TAMM41, ZIM3, MYLK4, NR5A2, ZNF396, TERB1, RP11-444E17.6, CICP27, FRRS1L, NPFFR1, TCEANC, CTCFL, GPLD1, IL24, TMPRSS11B, PRR23C, AARD, ZNF208, IMPG2, RP1-217P22.2, RPL14P1, TMEM266, ODCP, MS4A10, SNTN,
ZNF713, RPSAP36, ERMN, DHODH, AC083899.1, GJD4, RP11-153I24.5, CLNK, SULT2A1, AQP10, KIF19, RBM22P2, ESR2, SLAMF8, RP11-473P24.2, OAZ3, RP11-101O6.2, LYPD5, SCRG1, CTB-167G5.6, AP006285.1, AP006285.2, RP11-209M4.1, SPATA4, IL12RB1,
EFCAB5, ZBTB3, RP11-1348G14.1, THEM5, CEP19, RP11-586D19.1, AIM2, TMCO2, AC009967.3, SLC7A9, DYDC1, KIF6, RP11-52B19.10, LRRC34, CCR1, DSTYK, POLR3GL, IZUMO1, ZCWPW2, HFE, TBCAP2, LRRC36, CTC-539A10.7, CD28, RP11-58E21.1,
ENAM, FOXI3, SCN2B, AC005086.1, HCAR1, RHD, LDHBP1, IGHVII-28-2, OR7D2, RP11-1016B18.1, THEM4, FOXL2NB, ADAM5, SCN1A, Z97634.3, RCSD1, AK7, TMEM53, LRRC74B, F2RL3, TLR5, FCER1A, FAAP24, PADI4, C2CD4D,
DDX11L16, SLC52A1, PLEKHD1, DIRC3, ZNF90, TIPE2, RP11-809N15.3, SERPINB10, AC243756.1, FNBP1P1, ZNF620, AC074019.2, NPHP1, CABP4, SH2D2A, RPL23AP21, TEX35, SLC7A14, GASK1A, RP11-111M22.2, FAM78B, LY6G5B, PANO1, KLRG1, CD3G

Transcription factor: MSANTD1 (Myb/SANT DNA binding domain containing 1)
